# Alveolar macrophages

Organism: Homo sapiens
Source: PanglaoDB
Organ: Lungs
Germ layer: Mesoderm

Canonical markers (5):
GNGT2, ITGAX, MARCO, MRC1, S100A4

Other markers (18):
CCL3 CD36 CLEC7A CSF2RB CXCL2 G0S2 GAL GDA GPNMB IL1B KLHDC4 MCEMP1 MPP1 OLR1 PLET1 TLR2 TNFAIP2 TRIM25
